# Parkinson Disease

Organism: Homo sapiens
Source: miEAA, HMDD precursor

microRNAs (69):
hsa-let-7a-5p, hsa-let-7d, hsa-let-7g, hsa-mir-1-1, hsa-mir-1-2, hsa-mir-106a, hsa-mir-10a, hsa-mir-126, hsa-mir-132, hsa-mir-133b, hsa-mir-134, hsa-mir-135b, hsa-mir-141, hsa-mir-146b, hsa-mir-147a, hsa-mir-151a, hsa-mir-16-1, hsa-mir-16-2, hsa-mir-182, hsa-mir-183, hsa-mir-195, hsa-mir-199a-1, hsa-mir-199a-2, hsa-mir-199b, hsa-mir-19b-1,
hsa-mir-19b-2, hsa-mir-203a, hsa-mir-205, hsa-mir-21, hsa-mir-214, hsa-mir-22, hsa-mir-221, hsa-mir-26a-1, hsa-mir-26a-2, hsa-mir-28, hsa-mir-299, hsa-mir-29a, hsa-mir-29b-1, hsa-mir-29b-2, hsa-mir-29c, hsa-mir-301a, hsa-mir-30a, hsa-mir-30b, hsa-mir-30c-1, hsa-mir-30c-2, hsa-mir-30d, hsa-mir-30e, hsa-mir-335, hsa-mir-342, hsa-mir-34a,
hsa-mir-34b, hsa-mir-34c, hsa-mir-374a, hsa-mir-374b, hsa-mir-376a-1, hsa-mir-376b, hsa-mir-382, hsa-mir-409, hsa-mir-4271, hsa-mir-433, hsa-mir-449a, hsa-mir-449b, hsa-mir-4697, hsa-mir-495, hsa-mir-518e, hsa-mir-543, hsa-mir-7-1, hsa-mir-7-2, hsa-mir-7-3
